Organism: Homo sapiens
Source: ChEA3 tissue library, prostate
Content: genes co-expressed with the factor in samples of this tissue

Co-expressed genes (300):
E2F3P1, RP11-1348G14.6, TPST2P1, RP11-512N21.1, RPL35AP3, KCNA1, OR2T12, RPS12P21, OR2B11, SPAG11A, TRAJ33, ATP5MC1P1, OR11I1P, FLT1P1, OR5H14, CNTNAP3P1, SCAND3P1, RP11-342F21.1, OR56A3, CTB-88F18.2, CDY22P, MOB1AP1, PHKBP1, RP11-572P18.2, RP4-560B9.6,
SPATA31B1P, RP11-121C6.4, OR4A1P, NUTM1, OR10J1, CLPTM1LP1, RP11-505K1.1, OR5BR1P, SCN10A, RP11-496I2.8, MRGPRX2, OR6D1P, ZKSCAN8P2, CTD-2267D19.7, RP11-122C5.2, OR5H15, RP11-232D9.2, OR4A16, RP11-72M10.5, OR5M10, RP11-313I2.7, THAP12P8, OR2M5, KRT8P27, UGT2B29P,
AC119403.1, PDCL3P7, RP1-172I22.1, CCDC34P1, HMGN1P16, KB-1433G4.1, CTHRC1P1, RP11-388E23.4, RP11-68L18.2, RP11-481E4.1, TAS2R7, AC018712.2, NOS2P2, OR5M1, CYP2C44, RP11-748L13.7, LL22NC03-123E1.5, RP11-392L5.2, OR9G3P, OR9G4, RP11-286H14.2, PABPC1P5, RP11-359P18.7, AC114783.1, CHCHD2P4,
KIR2DP1, IFNWP15, RP11-11N6.1, RPL36P18, RP11-707M1.1, CENPUP1, RPS27P5, RP5-967N21.2, BNIP3P31, DUTP8, OR6C65, EI24P2, ZNF646P1, LYPLA1P1, C10orf105, ELOCP30, OR2Z1, RP11-448N11.3, OR1D4, OR9H1, OR5M8, RP11-762B21.5, AC006499.7, HMGB3P12, AC010153.3,
RP11-377H23.1, EIF4EBP2P1, RP11-440D17.6, CYB5AP4, RP11-463H24.1, TAS1R2, RP11-1277H1.3, RPL30P5, PLA2G12AP2, RP11-318K12.1, SLC25A3P1, RP11-787P24.2, RP11-814M22.2, MTND1P31, FAM106DP, RP11-250H24.6, RP11-93K22.1, MMP27, RP11-97F8.1, RP11-338L22.3, RP3-388M5.8, CNN2P7, RP11-38O23.3, NDUFB5P1, COL6A5,
CYCSP49, MTATP6P14, KRT18P50, RP11-455J15.1, OR5I1, GAPDHP41, VPREB1, AC007618.3, OR52X1P, KRT18P44, TMSB10P2, RP3-377O6.2, DDX18P6, MTND2P31, CTD-2299I21.1, RP11-589F4.2, SFPQP1, RTN3P1, RP11-564C24.1, RP11-719N22.1, CTD-2036J7.1, MS4A5, HCFC2P1, SLC9B1P4, RP11-483E23.9,
TPM3P3, FAM47C, CTB-152G17.4, RP11-451H23.2, RP11-760D2.10, NEK4P2, RP5-1004I9.2, RP11-157B13.13, RP11-157B13.3, RP11-395M19.1, UBE2U, PAXBP1P1, RPS7P2, PSMA6P3, AC008173.1, CTD-2244C20.1, MTND1P35, CTD-3145H4.1, RP11-536C10.19, TUBB4BP1, IGHV7-34-1, RP11-568J23.7, CTD-2521M24.10, KRT128P, RP11-255E6.5,
OR2J3, UQCRHP4, RP11-107P7.1, TUBB8P2, OR2N1P, CTC-507E2.2, SALL1P1, RP11-228G3.1, KRT18P55, CBX3P3, CFAP95, RP11-321E2.7, INTS4P1, RP11-344A7.1, CARS1P2, OR6C5P, RP11-524L6.3, MTCO2P9, MTCO1P23, KCTD9P4, RP11-552J9.12, OPALIN, RP1-300I2.3, DEFB103B, RPL23AP93,
MATN4, C2orf69P4, RP4-666O22.3, STRA8, MTCYBP22, ZNF72BP, FAM166AP3, RP11-163I18.2, HMGB1P46, CFTRP1, IL17F, ELOCP13, IGBP1P3, GALNTL5, RP11-318K12.3, DPPA3, FDPSP6, RP11-96F8.1, RP11-156F23.2, NCAN, VN1R35P, EIF4E1B, RP11-622C24.1, RP11-1060J15.3, TAS2R60,
BPIFB6, TAS2R9, RP11-296L22.7, MRM3P1, MTCO2P4, RP11-1G11.2, RANP7, SLC17A6, SNX18P27, OR2H1, OR6M3P, RP11-678G14.5, CTA-326K9.1, RP11-678B3.1, EDDM3DP, SRRM1P2, CTD-2269E23.4, RP13-492C18.1, RP11-339A11.1, RPEP2, KRT8P20, RAB41, OR8I1P, AC080002.1, AC008694.3,
JKAMPP1, TRAV34, OR7E158P, POLR3GP2, SUMO2P14, AC013269.5, TRAV28, FABP5P1, MTCYBP13, RP11-9L18.2, RP11-219H23.2, AC139712.2, RP11-228O6.2, RP11-331H2.4, RP5-901A4.5, MTCYBP10, GZMB, AC091304.1, CTD-2031P19.4, RPL41P5, METTL24, RPL35AP30, PABPC1P2, ZNF886P, RP11-521D12.4,
GTF2F2P2, RP11-101E5.7, OR10AA1P, PAGE2, HNF4GP1, RP11-160N1.8, KRTAP10-5, RPL12P36, MTCO3P23, KRT82, RP11-1267H10.2, BUD31P2, RP11-90K18.1, MTCO3P1, ELK1P1, SLC22A12, ERVW-2, TOMM22P6, OR10Q2P, RP11-736K12.1, KRTAP13-3, DUX4L28, C12orf42, RP11-829H16.5, TRAV8-4

Transcription factor: FOXB1 (forkhead box B1)
